Organism: Drosophila melanogaster
Source: Gene Ontology annotations
Aspect: cellular component
Evidence codes: IDA direct assay; TAS traceable author statement

Genes annotated directly (11):
- kel (kelch): located in, TAS PMID:10471713; IDA PMID:11854310; IDA PMID:9265647
- 14-3-3epsilon (14-3-3epsilon): located in, IDA PMID:12431373
- hts (hu li tai shao): located in, IDA PMID:10471713; TAS PMID:9012516
- scra (scraps): located in, IDA PMID:9013326
- arm (armadillo): is active in, IDA PMID:25803041
- chb (chromosome bows): located in, IDA PMID:12538517
- Btk (Bruton tyrosine kinase): is active in, IDA PMID:25803041 | located in, IDA PMID:9655810; IDA PMID:9660966
- Src64B (Src oncogene at 64B): located in, IDA PMID:16775001
- par-1 (par-1): located in, IDA PMID:11231123
- 14-3-3zeta (14-3-3zeta): located in, IDA PMID:12431373
- jar (jaguar): located in, IDA PMID:9351468

Further genes annotated to more specific terms (13):
- sktl (skittles)
- vsg (visgun)
- Cul3 (Cullin 3)
- sosie (sosie)
- nesd (nessun dorma)
- Lpin (Lipin)
- pav (pavarotti)
- mino (minotaur)
- dock (dreadlocks)
- sqh (spaghetti squash)
- sgg (shaggy)
- ck (crinkled)
- cher (cheerio)

GO term: germline ring canal
Germline specific intercellular bridge. During cyst formation in insects, ring canals interconnect the cells of the cyst, facilitating the passage of cytoplasmic components between cells.
Identifier: GO:0045172
Parent terms: is a intercellular bridge
Child terms with annotated genes: male germline ring canal (5); female germline ring canal (13)
